Organism: Homo sapiens
Source: Gene Ontology annotations
Aspect: molecular function
Evidence codes: IDA direct assay

Complexes and other annotated entities (1):
- GABA-A receptor, beta3-delta complex: enables, IDA PMID:35355020

GO term: histamine binding
Binding to histamine, a physiologically active amine, found in plant and animal tissue and released from mast cells as part of an allergic reaction in humans.
Identifier: GO:0051381
Parent terms: is a cation binding; is a heterocyclic compound binding
